Phenotype: Hypocitraturia
Species: Homo sapiens
Database: Human Phenotype Ontology gene annotations
Description: A lower than normal concentration of citrate(3-) in the urine.
Identifier: HP:0012405
Synonyms: Decreased urine citrate concentration
Parent terms: is a Abnormal urine citrate concentration

Genes with this phenotype in their diseases (3):
- OXGR1 (oxoglutarate receptor 1): nephrolithiasis, calcium oxalate, 2, with or without nephrocalcinosis (OMIM:620374, 4/11)
- CLDN16 (claudin 16): renal hypomagnesemia 3 (OMIM:248250, 19/29)
- FAM20A (FAM20A golgi associated secretory pathway pseudokinase): Enamel-renal syndrome (ORPHA:1031, frequent)
